Organism: Homo sapiens
Source: Rat Genome Database disease ontology annotations
Evidence codes: IAGP association of genotype and phenotype

Genes annotated directly (2):
- SPAG17 (sperm associated antigen 17): IAGP from ClinVar
- WDR35 (WD repeat domain 35): IAGP from ClinVar; IAGP from OMIM; IAGP from ClinVar PMID:16199547; 8 more

Disease: cranioectodermal dysplasia 2
A cranioectodermal dysplasia that has material basis in compound heterozygous mutation in the WDR35 gene on chromosome 2p24.
Identifier: DOID:0080804
Synonyms: CED2
Parent terms: is a cranioectodermal dysplasia
